Organism: Saccharomyces cerevisiae S288C
Source: Gene Ontology annotations
Aspect: molecular function
Evidence codes: IBA biological aspect of ancestor; IDA direct assay; IEA electronic annotation

Genes annotated directly (1):
- FPY1 (flavin adenine dinucleotide pyrophosphatase): enables, IDA PMID:29902190; IEA; IBA

GO term: FAD diphosphatase activity
Catalysis of the reaction: FAD + H2O = AMP + FMN.
Identifier: GO:0047884
Synonyms: FAD pyrophosphatase activity; FAD pyrophosphohydrolase activity
Parent terms: is a dinucleotide phosphatase activity
